# Mouse Motor Cortex-cluster-Col6a1+ Layer 6B Glutamatergic Neuron

Organism: Mus musculus
Source: Enrichr library Azimuth 2023
Set type: marker genes of a cell type
Resource: https://azimuth.hubmapconsortium.org/

Genes (9):
- Bmpr1b (bone morphogenetic protein receptor, type 1B)
- Egfem1 (EGF-like and EMI domain containing 1)
- Col6a1 (collagen, type VI, alpha 1)
- GM28928
- Cdh18 (cadherin 18)
- Kcnab1 (potassium voltage-gated channel, shaker-related subfamily, beta member 1)
- Foxp2 (forkhead box P2)
- Hs3st4 (heparan sulfate (glucosamine) 3-O-sulfotransferase 4)
- Tcf4 (transcription factor 4)
